Relations of Homo sapiens NUTM2G in curated interaction databases, through Pathway Commons

NUTM2G interacts with VIRMA (BioGRID) [PMID 29507755].